Organism: Mus musculus
Source: Mouse Genome Informatics, Mammalian Phenotype annotations of single-gene genotypes

Genes whose perturbation gives this phenotype (3):
- Shh (sonic hedgehog signaling molecule): Shh<tm1Amc>/Shh<tm1Amc> PMID:15305287
- Trps1 (transcriptional repressor GATA binding 1): Trps1<tm1Ymur>/Trps1<tm1Ymur> PMID:17997399
- Bmper (BMP-binding endothelial regulator): Bmper<tm1Ysas>/Bmper<tm1Ysas> PMID:17035289; Bmper<tm1Emdr>/Bmper<tm1Emdr> PMID:18789316

Phenotype: absent tracheal cartilage rings
absence of the incomplete C- or U-shaped rings of hyaline cartilage that support the trachea and prevent it from collapsing
Identifier: MP:0004553
Synonyms: absent tracheal cartilage; absent tracheal rings
Parent terms: is a decreased tracheal cartilage ring number
